XPO6
Homo sapiens, Enrichr library BioPlex 2017

Set type: proteins that physically interact with the named protein or belong to its complex
Resource: http://bioplex.hms.harvard.edu/

Genes (16):
VIPR1 FCGRT VSIG2 NPY2R CA14 LYPD3 FPR2 CD274 SIGLECL1 HACL2 OPRM1 NCR3LG1 PVR SCN2B CD83 CHRM4
